Organism: Homo sapiens
Source: ChEA3 tissue library, innate immunity
Content: genes co-expressed with the factor in samples of this tissue

Co-expressed genes (300):
DDX18P1, ALB, AC013399.3, RP11-91P24.3, FNDC9, KATNBL1P3, RP11-257K9.8, AC233755.1, RP4-809F18.1, RP11-301G19.2, AC011431.1, RP11-373N22.4, SSX2, BNIP3P8, RP11-288C17.1, RP11-325L12.5, RP11-343C2.7, HNRNPCP7, FCF1P1, RP11-277I20.2, PRSS29P, RP11-144C15.1, AK4P2, RP11-117N2.2, RP11-100G15.12,
OR7A19P, PTTG1P1, ZNF560, RP3-465N24.5, HMGN1P35, EEF1DP4, CHST4, PHB1P3, SRSF9P1, AC130709.1, CYP4A22, RP4-631H13.6, NPM1P11, RP11-277I20.3, RAB40A, ABCA11P, PLEKHB1, RP11-74C1.2, RAD17P2, OR7E59P, AFP, RPS15AP1, AC016549.1, STMN1P1, NOXRED1,
OPN1SW, RPL12P44, LYPD8, SEMA4F, ARMC10P1, PCDHGA3, SERBP1P3, BMP3, ETF1P2, TEX13C, BRD3, MYLK4, CCDC196, RP11-451F14.1, AC079199.2, SCB-64M4.1, CALM2P2, CHCHD3P3, RP4-682C21.2, RP11-760D2.13, DNAI7, SHLD2P3, CSRP3, RP11-835E18.4, FUT5,
ALOX12P1, OLFML1, APOC4, RP11-29O13.1, SSX2B, SAMD15, RPS4XP2, RABIF, ANKRD23, FAM78B, OR8S1, MLIP, PHB1P9, PCDHAC2, ATF7, SMYD4, RP11-823P9.3, ZNF672, GPR26, LRP2BP, INKA1, RP1-228H13.1, RP1-308E4.1, CSTL1, CD27,
RP11-383G6.4, CTD-2299E8.1, PRLHR, SAXO6, CLUHP3, ACAP1, TSGA13, AC068044.1, SLC22A10, GCFC2, GOLGA6L1, KLF17, RPSAP74, ABCA10, RP11-208P4.1, CTC1, ADAMTS5, SEC22A, ACTG1P20, ZNF660, SNCB, GDF5-AS1, NIFKP4, GSTM2, PCDHGB8P,
BCAN, MYL12BP1, TBCC, LCA5L, CIBAR2, SLC25A35, RP11-295H24.3, RTN4IP1, INTS14, HSP90AB7P, ZNF248, SMPD4, RPL7AP26, FCRL1, CTD-2301A4.3, THAP6, PRAP1, IKZF3, LYRM9, NVL, ADGRG5, SUN3, AGL, CBX3P2, AC002985.3,
IRAG2, GALNT4, RP11-777J24.1, CASQ2, TSPYL3, RP11-462B18.1, RP11-820K3.2, PRIM1, MAB21L4, ZNF692, KCNC2, IMMP1L, OSGEPL1, TSSK2, FAM9B, UPK1B, RNASE10, SEPTIN7P7, AC010468.1, TACR2, ZNF135, PON1, USP9YP4, ABCC4, FAM30C,
RP11-134E15.2, SIMC1, AC009245.3, WDR35, TBX6, FBXO2, ZBED6, KRIT1, ZNF699, VPS52, CTD-2349B8.1, MTCO3P21, GAS1, GYPA, SLC22A11, EFHD1, CYP4B1, MIDEAS, FKBP9P1, DMKN, ACP7, RP11-128B16.5, CTB-50L17.14, RP11-305M3.2, HOGA1,
RFX5, MIOX, NPIPB8, NUP133, AL353662.1, IQCF1, VWA5B1, RPUSD4, EXOC6, RWDD4, NOSTRIN, CCDC83, IL5RA, CYP1A1, RP11-111F5.5, CMKLR2, SMIM22, CEP57L1, RP4-701O16.5, CYP3A43, TSR2, NMUR1, SLC22A5, RP11-163E9.1, TIMCC,
MTA3, LURAP1, XXBAC-BPG181B23.6, ACTG1P9, PMCHL1, ZC3H12B, CFHR1, SPSB4, C1QTNF9, FUT8, LINC03042, SESN1, RP11-526D8.11, FAM86B3P, AP005901.1, VPS33A, AIF1L, RP11-701H24.9, STX7, ENDOD1, KLC2, MRPL30, RPS12P20, BEST4, ARL17B,
NPIPB6, KASH5, LRRC10, TRIM69, ZNF658, MDM4, ANKAR, UCK1, KLK11, ZNF90P3, ZNF280C, SLC25A41, DEPDC5, COBLL1, SLC25A20, ACADL, AC002429.5, P4HTM, PPIAP21, ZBP1, BCAS1, CRYM, RP11-9J18.1, CABP4, STAG3L1,
PRKG2, NT5C3AP1, ANKRD36BP1, SPATA1, RP11-444E17.6, RESF1, FBXO17, POLA2, NLRP8, PPP1R12B, EPC1, APOB, HIRIP3, CCDC62, NME8, RBM48, RGS22, DDX43, ZBTB3, BSCL2, SCNN1G, ABHD14B, POLR2M, CARINH, RPL30P11

Transcription factor: ZNF239 (zinc finger protein 239)
